Gene list: H3K36me3 CD3 Primary Cells
Species: Homo sapiens
Database: Enrichr library Epigenomics Roadmap HM ChIP-seq
Set type: genes marked by a histone modification in a cell type, from ChIP-seq
Resource: http://www.roadmapepigenomics.org/

Genes (93):
- ABHD16B (abhydrolase domain containing 16B)
- ACER1 (alkaline ceramidase 1)
- ALKBH6 (alkB homolog 6, nucleotide demethylase)
- ANKMY1 (ankyrin repeat and MYND domain containing 1)
- APBA2 (amyloid beta precursor protein binding family A member 2)
- ARID5A (AT-rich interaction domain 5A)
- B4GALT2 (beta-1,4-galactosyltransferase 2)
- BPIFB2 (BPI fold containing family B member 2)
- CCR1 (C-C motif chemokine receptor 1)
- CIDEB (cell death inducing DFFA like effector b)
- CNTF (ciliary neurotrophic factor)
- CYP26C1 (cytochrome P450 family 26 subfamily C member 1)
- DEF6 (DEF6 guanine nucleotide exchange factor)
- DNASE1L2 (deoxyribonuclease 1 like 2)
- DYRK1B (dual specificity tyrosine phosphorylation regulated kinase 1B)
- FBXW7 (F-box and WD repeat domain containing 7)
- FSCN3 (fascin actin-bundling protein 3)
- GP1BA (glycoprotein Ib platelet subunit alpha)
- GSDMD (gasdermin D)
- GVINP1 (GTPase, very large interferon inducible pseudogene 1)
- GZMM (granzyme M)
- HIGD1C (HIG1 hypoxia inducible domain family member 1C)
- HP (haptoglobin)
- HPR (haptoglobin-related protein)
- HTRA4 (HtrA serine peptidase 4)
- HUS1B (HUS1 checkpoint clamp component B)
- ITPRIP (inositol 1,4,5-trisphosphate receptor interacting protein)
- JMJD7-PLA2G4B (JMJD7-PLA2G4B readthrough)
- KCNK7 (potassium two pore domain channel subfamily K member 7)
- KCNRG (potassium channel regulator)
- LAT (linker for activation of T cells)
- LTB4R (leukotriene B4 receptor)
- LTB4R2 (leukotriene B4 receptor 2)
- MFAP4 (microfibril associated protein 4)
- MGAT5 (alpha-1,6-mannosylglycoprotein 6-beta-N-acetylglucosaminyltransferase)
- MIR103A1 (microRNA 103a-1)
- MIR106B (microRNA 106b)
- MIR135A1 (microRNA 135a-1)
- MIR142 (microRNA 142)
- MIR23A (microRNA 23a)
- MIR24-2 (microRNA 24-2)
- MIR27A (microRNA 27a)
- MIR30C1 (microRNA 30c-1)
- MIR671 (microRNA 671)
- MIR877 (microRNA 877)
- MIRLET7D (microRNA let-7d)
- MMP14 (matrix metallopeptidase 14)
- MSMP (microseminoprotein, prostate associated)
- MYOM1 (myomesin 1)
- NCOA1 (nuclear receptor coactivator 1)
- NPB (neuropeptide B)
- OGG1 (8-oxoguanine DNA glycosylase)
- PANK2 (pantothenate kinase 2)
- PHGR1 (proline, histidine and glycine rich 1)
- PLA2G4B (phospholipase A2 group IVB)
- PLEKHG4 (pleckstrin homology and RhoGEF domain containing G4)
- POU5F2 (POU domain class 5, transcription factor 2)
- PRB1 (proline rich protein BstNI subfamily 1)
- PRB2 (proline rich protein BstNI subfamily 2)
- PRB3 (proline rich protein BstNI subfamily 3)
- PRB4 (proline rich protein BstNI subfamily 4)
- PRH1 (proline rich protein HaeIII subfamily 1)
- PRH2 (proline rich protein HaeIII subfamily 2)
- RAB25 (RAB25, member RAS oncogene family)
- RABGAP1 (RAB GTPase activating protein 1)
- REC8 (REC8 meiotic cohesin complex component)
- RIC8A (RIC8 guanine nucleotide exchange factor A)
- RIN1 (Ras and Rab interactor 1)
- RPS27A (ribosomal protein S27a)
- SCAPER (S-phase cyclin A associated protein in the ER)
- SEBOX (SEBOX homeobox)
- SERINC5 (serine incorporator 5)
- SF1 (splicing factor 1)
- SH3BP2 (SH3 domain binding protein 2)
- SLC26A1 (solute carrier family 26 member 1)
- SNHG9 (small nucleolar RNA host gene 9)
- SNORD82 (small nucleolar RNA, C/D box 82)
- STOML2 (stomatin like 2)
- TFAP2E (transcription factor AP-2 epsilon)
- TGFB1 (transforming growth factor beta 1)
- TIMMDC1 (translocase of inner mitochondrial membrane domain containing 1)
- TNFRSF25 (TNF receptor superfamily member 25)
- TP53TG5 (TP53 target 5)
- TRIM14 (tripartite motif containing 14)
- TSPYL1 (TSPY like 1)
- TSPYL6 (TSPY like 6)
- TSSK4 (testis specific serine kinase 4)
- TTLL3 (tubulin tyrosine ligase like 3)
- UTP14A (UTP14A small subunit processome component)
- UTP14C (UTP14C small subunit processome component)
- ZMAT2 (zinc finger matrin-type 2)
- ZMYND10 (zinc finger MYND-type containing 10)
- ZNF654 (zinc finger protein 654)
